chemical compound accumulation: decreased (sphingoid 1-phosphate)
Saccharomyces cerevisiae S288C, Saccharomyces Genome Database phenotype annotations

Parent terms: is a chemical compound accumulation: decreased

Genes whose perturbation gives this phenotype (1):
- LCB1 (serine C-palmitoyltransferase LCB1): repressible, classical genetics, decreases C16-, C18- and C20-dihydrosphingosine phosphate and C18- and C20-phytosphingosine phosphat PMID:22319457
